GO0031503 protein complex localization
Homo sapiens, miEAA, miRWalk GO mature

microRNAs (33):
- hsa-let-7b-5p
- hsa-miR-101-3p
- hsa-miR-10a-5p
- hsa-miR-1226-3p
- hsa-miR-1301-3p
- hsa-miR-148a-3p
- hsa-miR-148b-3p
- hsa-miR-149-5p
- hsa-miR-18a-3p
- hsa-miR-197-3p
- hsa-miR-203a-3p
- hsa-miR-23a-3p
- hsa-miR-29a-3p
- hsa-miR-29b-3p
- hsa-miR-29c-3p
- hsa-miR-30c-5p
- hsa-miR-328-3p
- hsa-miR-335-5p
- hsa-miR-369-5p
- hsa-miR-375-3p
- hsa-miR-423-5p
- hsa-miR-425-5p
- hsa-miR-484
- hsa-miR-542-3p
- hsa-miR-615-3p
- hsa-miR-708-5p
- hsa-miR-744-5p
- hsa-miR-760
- hsa-miR-877-3p
- hsa-miR-92a-3p
- hsa-miR-92b-3p
- hsa-miR-93-5p
- hsa-miR-99b-3p
